CAMK4 (calcium/calmodulin dependent protein kinase IV)
Homo sapiens, KEA3, STRING.bind library

Content: physical partners from STRING

Interacting proteins (17):
- ARSJ (arylsulfatase family member J)
- CABIN1 (calcineurin binding protein 1)
- CALM1 (calmodulin 1)
- CALM2 (calmodulin 2)
- CALM3 (calmodulin 3)
- CALML3 (calmodulin like 3)
- CALML4 (calmodulin like 4)
- CALML5 (calmodulin like 5)
- CALML6 (calmodulin like 6)
- CAMK2A (calcium/calmodulin dependent protein kinase II alpha)
- CAMK2B (calcium/calmodulin dependent protein kinase II beta)
- CAMK2D (calcium/calmodulin dependent protein kinase II delta)
- CAMK2G (calcium/calmodulin dependent protein kinase II gamma)
- HNRNPL (heterogeneous nuclear ribonucleoprotein L)
- LILRB2 (leukocyte immunoglobulin like receptor B2)
- MEF2D (myocyte enhancer factor 2D)
- YWHAQ (tyrosine 3-monooxygenase/tryptophan 5-monooxygenase activation protein theta)
